Organism: Homo sapiens
Source: Harmonizome dataset GO Biological Process Annotations 2015
Set type: biological process

Genes (21):
- AK3 (adenylate kinase 3)
- DGUOK (deoxyguanosine kinase)
- GMPR2 (guanosine monophosphate reductase 2)
- GMPS (guanosine monophosphate synthase)
- GUK1 (guanylate kinase 1)
- HPRT1 (hypoxanthine phosphoribosyltransferase 1)
- IMPDH1 (inosine monophosphate dehydrogenase 1)
- IMPDH2 (inosine monophosphate dehydrogenase 2)
- NME1 (NME/NM23 nucleoside diphosphate kinase 1)
- NME3 (NME/NM23 nucleoside diphosphate kinase 3)
- NME4 (NME/NM23 nucleoside diphosphate kinase 4)
- NME5 (NME/NM23 family member 5)
- NME6 (NME/NM23 nucleoside diphosphate kinase 6)
- NME7 (NME/NM23 family member 7)
- NME8 (NME/NM23 family member 8)
- NME9 (NME/NM23 family member 9)
- NUDT18 (nudix hydrolase 18)
- PDE6A (phosphodiesterase 6A)
- PDE6B (phosphodiesterase 6B)
- PRTFDC1 (phosphoribosyl transferase domain containing 1)
- RP2 (RP2 activator of ARL3 GTPase)

Set: guanosine-containing compound metabolic process
The chemical reactions and pathways involving guanosine-containing compounds (guanosines). (Gene Ontology, GO_1901068)
Link: http://amigo.geneontology.org/amigo/term/GO:1901068
